Deep-set nails
Homo sapiens, Human Phenotype Ontology gene annotations

Deeply placed nails.

Identifier: HP:0001814
Parent terms: is a Nail dysplasia

Genes with this phenotype in their diseases (6):
- SUZ12 (SUZ12 polycomb repressive complex 2 subunit): Weaver syndrome (ORPHA:3447, very frequent)
- ERI1 (exoribonuclease 1): Hoxha-Aliu syndrome (OMIM:620662, 1/1)
- ZFX (zinc finger protein X-linked): intellectual developmental disorder, X-linked, syndromic 37 (OMIM:301118, 1/18)
- NSD1 (nuclear receptor binding SET domain protein 1): Weaver syndrome (ORPHA:3447, very frequent)
- EZH2 (enhancer of zeste 2 polycomb repressive complex 2 subunit): Weaver syndrome (OMIM:277590); Weaver syndrome (ORPHA:3447, very frequent)
- HRAS (HRas proto-oncogene, GTPase): Costello syndrome (ORPHA:3071, very frequent); Costello syndrome (OMIM:218040)
